classical lewy body
Homo sapiens, Harmonizome dataset COMPARTMENTS Text-mining Protein Localization Evidence Scores

Cytoplasmic inclusion, 5 to 15 micrometers in diameter, with a dense core surrounded by a halo of 10 to 20 nm wide radially oriented alpha-synuclein fibrils. (Gene Ontology, GO_0097414)

Set type: cellular component
Association: protein-cellular component associations from automated text-mining of biomedical literature
Measurement: association by text-mining

Genes (14):
LINGO1, SNCAIP, SNCA, CYP2D6, RTN4R, CLU, LRRK2, TGOLN2, SMUG1, GBA1, TH, EGFR, SYP, NPC2
